# ABC-type D-galactofuranose transporter

Organism: Escherichia coli K-12
Source: Gene Ontology annotations
Aspect: molecular function
Evidence codes: IEA electronic annotation

Catalysis of the reaction: alpha-D-galactofuranose + ATP + H2O = alpha-D-galactofuranose + hydrogenphosphate + ADP + H+.

Genes annotated directly (1):
- ytfR (galactofuranose ABC transporter putative ATP binding subunit): enables, IEA

Identifier: GO:0103116
Synonyms: alpha-D-galactofuranose transporter activity; ATP-dependent alpha-D-galactofuranose transporter activity
Parent terms: is a galactose transmembrane transporter activity; is a ABC-type monosaccharide transporter activity
